regulation of synaptic assembly at neuromuscular junction
Bos taurus, Gene Ontology annotations

Any process that modulates the frequency, rate or extent of synaptic assembly at neuromuscular junctions.

Identifier: GO:0008582
Parent terms: is a regulation of developmental growth; is a regulation of synapse assembly; is a regulation of neuromuscular junction development
Regulates: regulates synaptic assembly at neuromuscular junction
Aspect: biological process
Evidence codes: IBA biological aspect of ancestor

Genes annotated directly: involved in, IBA (4):
- LIN7A (lin-7 homolog A, crumbs cell polarity complex component)
- LIN7B (lin-7 homolog B, crumbs cell polarity complex component)
- PDZD11 (PDZ domain containing 11)
- LIN7C (lin-7 homolog C, crumbs cell polarity complex component)
